Organism: Homo sapiens
Source: Harmonizome dataset GO Biological Process Annotations 2015
Set type: biological process

Genes (11):
BMP2, BMP4, BMP7, EGR1, GPC3, OSR1, PDGFB, PDGFRB, PTCH1, SHH, STAT1

Gene set: cell proliferation involved in kidney development
The multiplication or reproduction of cells, resulting in the expansion of the population in the kidney. (Gene Ontology, GO_0072111)
Link: http://amigo.geneontology.org/amigo/term/GO:0072111
